Organism: Homo sapiens
Source: ChEA3 tissue library, brain
Content: genes co-expressed with the factor in samples of this tissue

Co-expressed genes (299):
RP11-63E5.1, OR5B1P, MYO5BP3, PHKBP1, EIF4EP3, YWHAZP8, CTC-459F4.8, RP4-597N16.1, RP11-232D9.2, CTD-3020H12.3, CRCT1, SDR42E1P5, KCNJ1, ANKRD34C, ENPP7P9, HMGN2P38, DNAJC19P8, PRKACG, MYOM1, HSPA8P4, CEACAMP1, OR2A14, TSPYL6, ARL15, CFHR4,
SLA, DFFBP1, NPSR1, RP11-180P8.5, VMO1, RPSAP71, ABC13-47488600E17.1, CCNT2, CELF6, RP11-160A9.3, RAB36, SNX6P1, RP5-905H7.7, FAM25G, RP11-709A23.2, PSMC1P13, TTLL2, PTPN22, CSPG4P4Y, CT45A2, RP11-727F15.14, ABCB10, TVP23BP2, HTR1DP1, ANKRD61,
RP1-37M3.8, PHF12, RP11-350E12.5, BNIP3P22, OR5B12, IL12A, THAP10, UROS, SERPINB12, AC140076.1, RP11-378J18.10, KRT18P68, RP11-123C21.3, RP11-627D16.2, CSPG4P3Y, TAS2R18P, JKAMPP1, AC079741.2, PIGHP1, C8orf89, RPL23AP12, RPL23AP14, RP11-651K21.1, RP11-369G6.2, RP13-488H8.1,
RP11-15B17.2, RP5-1120P11.4, AC008132.14, HLA-DOB, C9orf152, ZNF138, PPP1R7, ZNF209P, BUB1B, RP11-123K3.4, RP11-295K3.1, PAICSP1, RP11-293B7.1, TRIM15, B4GALT6, ZPBP2, TOPORSLP, BNIP3P29, DDX10, SLC26A1, KRT24, AC115115.4, SLC9A2, R3HCC1, CRYGA,
NEUROD6, PPIE, DDX39A, OVCH1, RAB12, HNRNPMP1, TTC8, TAS2R6P, PGAM1P7, CTBP2P6, TMEM127, MMS22L, RP11-404P21.8, H2AC10P, XKR4, C2orf69P2, RP11-274B21.13, RP11-668G10.2, CTD-2027I19.2, MTX1, CCL5, RP11-6K23.1, FAM24B, C5orf34, SLC6A3,
RP11-667M19.1, CDIPT, RP11-248C1.3, CATSPERG, PALM2AKAP2, ZNF260, NDUFA5P2, RGS8, ANKRD30BP1, ALKAL2, RP11-104C4.4, TDRD5, SEPTIN7P5, EVPLL, RP11-212D19.5, KCTD7, TMEM117, AC073063.10, BUB3, RP11-810K23.9, FCRL4, CFC1, RP11-109L13.1, CEP44, TMSB4XP2,
FDX2, RIPPLY2, PDCD5P2, HMGB1, AC007875.2, RP11-352E6.2, RP3-412A9.12, RP11-903H12.5, RP6-127F18.2, CENPC, CTD-3105H18.14, PLET1, COQ8B, RP11-347J14.4, SPATA7, NFE2L3P1, RP11-641C17.2, CTD-2555K7.3, DACH2, CORO1A, RP4-728D4.3, NUDT17, PPM1N, RP11-217O12.1, MCF2,
CCS, PSMB5, CDIPTOSP, INMT, SLC25A48, KCND1, RP11-529A4.7, SCAND3P1, RP11-301M17.1, ANXA8L1, RP3-399J4.4, USH1G, DLK2, RPL7P21, EDN2, RP11-331G2.6, EXOC2, PREP, CLDN12, RETREG3, KIF23, RP11-290P14.2, TMEM45B, RP11-235D19.4, DHPS,
RPL30P1, MTERF1, MN1, KBTBD6, GCNT4, ZNF678, RP11-694I15.7, ADSS1, C1orf56, RP11-2H8.4, PIP4P2, GSG1L, MGAT4A, EEF1B2P7, LIN28B, TPTE2P6, RPL7L1P1, ZSCAN12P1, CTD-2381F24.1, RP11-345I18.4, ZNF691, RP11-305O4.2, STON1, BNIP3P4, NANP,
CCDC150, LRRC37A6P, RCOR3, SLC19A2, GOLGA6L3P, UBXN2B, MELK, EPHA5, HNRNPA3P15, TBC1D13, AKAIN1, FCGR1A, AKR1E2, ZFP37, RP1-59B16.1, MTND4P12, RNF6, CEP152, RP11-460E7.8, NBPF3, SLC26A10P, DRD2, RP11-368J22.2, RFESD, INSR,
ACAA1, FAM47C, LCK, SCML1, ST6GAL2, HMGB1P41, RP11-231N9.1, GABRR3, INSL4, HAT1, ZKSCAN8P1, RP11-368M16.6, FHIT, CEACAM21, BMPER, PEX1, SV2C, RNF113B, CYP2S1, RP11-211N8.6, CSRP2, NDUFA9, TMEM116, LL0XNC01-116E7.1, GPN1,
CARMIL3, DMTF1, KPNA4, YY1AP1, RP11-478C6.2, LRRC40, RPL23AP52, KLHL14, RUNDC1, QRFPR, PSMD12, ZNF815P, DDX10P2, BLACE, NPNT, CCDC18, GNRH1, C12orf71, TBC1D15, POLQ, MTRNR2L3, CENPVL1, RP11-141O19.1, CD160

Transcription factor: FOXR1 (forkhead box R1)
